iModulon: AtoC iModulon
Species: Escherichia coli K-12 MG1655
Database: iModulonDB, dataset precise278
Regulator: AtoC
Function: Acetoacetate degradation
Category: Miscellaneous Metabolism
Overlap with the known regulon: precision 67%, recall 100%
Method: independent component analysis of an RNA expression compendium
Expression variance explained: 0.00%

Member genes:
- yoaG (b1796): DUF1869 domain-containing protein YoaG [Function unknown]
- dmlA (b1800): D-malate/3-isopropylmalate dehydrogenase (decarboxylating) [Energy production and conversion]
- atoD (b2221): acetyl-CoA:acetoacetyl-CoA transferase subunit alpha [Lipid transport and metabolism]
- atoA (b2222): acetyl-CoA:acetoacetyl-CoA transferase subunit beta [Lipid transport and metabolism]
- atoE (b2223): short chain fatty acid transporter [Lipid transport and metabolism]
- atoB (b2224): acetyl-CoA acetyltransferase [Lipid transport and metabolism]
